microRNA set: aspartate-tRNA ligase activity (GO:0004815)
Species: Homo sapiens
Database: miEAA, GO Annotations indirect mature

microRNAs (124):
- hsa-miR-1182
- hsa-miR-1200
- hsa-miR-1207-5p
- hsa-miR-1228-3p
- hsa-miR-1245a
- hsa-miR-1264
- hsa-miR-128-3p
- hsa-miR-129-5p
- hsa-miR-1304-5p
- hsa-miR-1305
- hsa-miR-146a-3p
- hsa-miR-1827
- hsa-miR-186-5p
- hsa-miR-1972
- hsa-miR-1976
- hsa-miR-20b-3p
- hsa-miR-2114-5p
- hsa-miR-2116-3p
- hsa-miR-215-3p
- hsa-miR-216a-3p
- hsa-miR-222-3p
- hsa-miR-24-3p
- hsa-miR-2861
- hsa-miR-30a-5p
- hsa-miR-3116
- hsa-miR-3122
- hsa-miR-3199
- hsa-miR-342-3p
- hsa-miR-34b-3p
- hsa-miR-3614-5p
- hsa-miR-365a-5p
- hsa-miR-365b-5p
- hsa-miR-3664-5p
- hsa-miR-3671
- hsa-miR-3681-3p
- hsa-miR-3691-3p
- hsa-miR-383-3p
- hsa-miR-3913-5p
- hsa-miR-3929
- hsa-miR-4265
- hsa-miR-4266
- hsa-miR-4269
- hsa-miR-4279
- hsa-miR-4284
- hsa-miR-4296
- hsa-miR-4322
- hsa-miR-4324
- hsa-miR-4438
- hsa-miR-4478
- hsa-miR-450a-1-3p
- hsa-miR-450b-3p
- hsa-miR-4514
- hsa-miR-4539
- hsa-miR-455-5p
- hsa-miR-4640-5p
- hsa-miR-4645-5p
- hsa-miR-4673
- hsa-miR-4692
- hsa-miR-4695-5p
- hsa-miR-4713-5p
- hsa-miR-4714-5p
- hsa-miR-4722-3p
- hsa-miR-4722-5p
- hsa-miR-4726-5p
- hsa-miR-4755-3p
- hsa-miR-4763-3p
- hsa-miR-4768-3p
- hsa-miR-4779
- hsa-miR-4794
- hsa-miR-485-5p
- hsa-miR-504-5p
- hsa-miR-5089-5p
- hsa-miR-514a-5p
- hsa-miR-5187-5p
- hsa-miR-532-3p
- hsa-miR-544b
- hsa-miR-552-3p
- hsa-miR-5582-5p
- hsa-miR-5584-5p
- hsa-miR-5588-3p
- hsa-miR-5690
- hsa-miR-5693
- hsa-miR-607
- hsa-miR-6134
- hsa-miR-627-3p
- hsa-miR-640
- hsa-miR-6500-3p
- hsa-miR-6504-3p
- hsa-miR-6508-3p
- hsa-miR-651-5p
- hsa-miR-6513-5p
- hsa-miR-660-3p
- hsa-miR-661
- hsa-miR-664a-5p
- hsa-miR-6715b-5p
- hsa-miR-6727-3p
- hsa-miR-6728-5p
- hsa-miR-6732-3p
- hsa-miR-6735-3p
- hsa-miR-6747-3p
- hsa-miR-6765-5p
- hsa-miR-6773-3p
- hsa-miR-6791-3p
- hsa-miR-6808-5p
- hsa-miR-6812-3p
- hsa-miR-6829-3p
- hsa-miR-6840-3p
- hsa-miR-6853-5p
- hsa-miR-6869-5p
- hsa-miR-6872-3p
- hsa-miR-6873-5p
- hsa-miR-6884-5p
- hsa-miR-6893-5p
- hsa-miR-6895-5p
- hsa-miR-7151-3p
- hsa-miR-769-3p
- hsa-miR-7977
- hsa-miR-8052
- hsa-miR-8055
- hsa-miR-8057
- hsa-miR-8062
- hsa-miR-8079
- hsa-miR-887-5p
- hsa-miR-940
